# HUCCT1

Organism: Homo sapiens
Source: Harmonizome dataset CCLE Cell Line Gene Mutation Profiles
Set type: cell line
Association: gene-cell line associations by mutation of gene in cell line
Measurement: gene mutation by hybrid capture sequencing

A immortal human cell line cell that has the characteristics: Human bile duct carcinoma. This cell line produces carbohydrate antigen 19/9 in serum-free medium. TKG0389(Deposited from Tohoku Univ.). (Cell Line Ontology, CLO_0050009)

Genes (104):
- AAK1 (AP2 associated kinase 1)
- ADAM28 (ADAM metallopeptidase domain 28)
- ADGRG4 (adhesion G protein-coupled receptor G4)
- AKAP12 (A-kinase anchoring protein 12)
- ALPK1 (alpha kinase 1)
- ALS2 (alsin Rho guanine nucleotide exchange factor ALS2)
- ANAPC5 (anaphase promoting complex subunit 5)
- ANGPTL4 (angiopoietin like 4)
- ARNT (aryl hydrocarbon receptor nuclear translocator)
- AURKC (aurora kinase C)
- CAMK1G (calcium/calmodulin dependent protein kinase IG)
- CCL5 (C-C motif chemokine ligand 5)
- CD40 (CD40 molecule)
- CDK18 (cyclin dependent kinase 18)
- CEP43 (centrosomal protein 43)
- CHRNA5 (cholinergic receptor nicotinic alpha 5 subunit)
- CLPTM1L (CLPTM1 like)
- CLTCL1 (clathrin heavy chain like 1)
- CREB3L2 (cAMP responsive element binding protein 3 like 2)
- CXCL12 (C-X-C motif chemokine ligand 12)
- CYP24A1 (cytochrome P450 family 24 subfamily A member 1)
- DDR2 (discoidin domain receptor tyrosine kinase 2)
- DHFR (dihydrofolate reductase)
- DVL1 (dishevelled segment polarity protein 1)
- EGF (epidermal growth factor)
- EP300 (EP300 lysine acetyltransferase)
- EPHA4 (EPH receptor A4)
- ERBB3 (erb-b2 receptor tyrosine kinase 3)
- ETV1 (ETS variant transcription factor 1)
- FBXW7 (F-box and WD repeat domain containing 7)
- FGFR3 (fibroblast growth factor receptor 3)
- FMO4 (flavin containing dimethylaniline monoxygenase 4)
- FN1 (fibronectin 1)
- FOXP1 (forkhead box P1)
- GLYAT (glycine-N-acyltransferase)
- GOLGA5 (golgin A5)
- GRIA3 (glutamate ionotropic receptor AMPA type subunit 3)
- GRK5 (G protein-coupled receptor kinase 5)
- GUCY2C (guanylate cyclase 2C)
- HIF1A (hypoxia inducible factor 1 subunit alpha)
- HIPK3 (homeodomain interacting protein kinase 3)
- HNF1A (HNF1 homeobox A)
- HSP90B1 (heat shock protein 90 beta family member 1)
- ILK (integrin linked kinase)
- ISG15 (ISG15 ubiquitin like modifier)
- KLK7 (kallikrein related peptidase 7)
- KRAS (KRas proto-oncogene, GTPase)
- KSR2 (kinase suppressor of ras 2)
- LAMA1 (laminin subunit alpha 1)
- LATS2 (large tumor suppressor kinase 2)
- LMNA (lamin A/C)
- MAML3 (mastermind like transcriptional coactivator 3)
- MAP2K2 (mitogen-activated protein kinase kinase 2)
- MAP3K1 (mitogen-activated protein kinase kinase kinase 1)
- MAP3K14 (mitogen-activated protein kinase kinase kinase 14)
- MAPK14 (mitogen-activated protein kinase 14)
- MAST1 (microtubule associated serine/threonine kinase 1)
- MSH3 (mutS homolog 3)
- MYH1 (myosin heavy chain 1)
- MYLK3 (myosin light chain kinase 3)
- MYO18B (myosin XVIIIB)
- NCAM1 (neural cell adhesion molecule 1)
- NEK3 (NIMA related kinase 3)
- NPAP1 (nuclear pore associated protein 1)
- NPM1 (nucleophosmin 1)
- NPR1 (natriuretic peptide receptor 1)
- NPRL2 (NPR2 like, GATOR1 complex subunit)
- NR1H2 (nuclear receptor subfamily 1 group H member 2)
- NRBP2 (nuclear receptor binding protein 2)
- NUP214 (nucleoporin 214)
- NUP98 (nucleoporin 98 and 96 precursor)
- PAX3 (paired box 3)
- PDE4DIP (phosphodiesterase 4D interacting protein)
- PMS1 (PMS1 homolog 1, mismatch repair system component)
- PRKCA (protein kinase C alpha)
- PRKCE (protein kinase C epsilon)
- PRKDC (protein kinase, DNA-activated, catalytic subunit)
- PXDN (peroxidasin)
- RB1 (RB transcriptional corepressor 1)
- RPS6KA5 (ribosomal protein S6 kinase A5)
- RPS6KL1 (ribosomal protein S6 kinase like 1)
- SPEN (spen family transcriptional repressor)
- SRC (SRC proto-oncogene, non-receptor tyrosine kinase)
- SSU72 (SSU72 homolog, RNA polymerase II CTD phosphatase)
- STK25 (serine/threonine kinase 25)
- STK31 (serine/threonine kinase 31)
- TAOK3 (TAO kinase 3)
- TEC (tec protein tyrosine kinase)
- TGFB2 (transforming growth factor beta 2)
- THBS3 (thrombospondin 3)
- TLK1 (tousled like kinase 1)
- TMEM123 (transmembrane protein 123)
- TP53 (tumor protein p53)
- TP63 (tumor protein p63)
- TRIB3 (tribbles pseudokinase 3)
- TRIM36 (tripartite motif containing 36)
- TTN (titin)
- TYK2 (tyrosine kinase 2)
- UBE3B (ubiquitin protein ligase E3B)
- UNC79 (unc-79 subunit of NALCN channel complex)
- VEGFC (vascular endothelial growth factor C)
- YAP1 (Yes1 associated transcriptional regulator)
- ZFYVE9 (zinc finger FYVE-type containing 9)
- ZMYM2 (zinc finger MYM-type containing 2)
